Organism: Mus musculus
Source: DoRothEA, low-confidence levels D and E
Confidence scale: A (highest, curated) to E (lowest, predicted from motifs or co-expression)

Confidence E, negative mode of regulation (651):
1700003E16Rik, 2010003K11Rik, 4931414P19Rik, 5730455P16Rik, 6430571L13Rik, Abcb4, Abcb9, Abhd12, Abhd14b, Abhd6, Abi3bp, Acbd4, Acp6, Actn1, Acvr2b, Adamts13, Adar, Adora1, Agbl5, Aig1, Akap1, Akt2, Alkal2, Alkbh4, Alox5,
Amt, Anapc2, Ankef1, Ankrd16, Ankrd50, Ankrd6, Anks6, Ap3b2, Apoe, Araf, Arfgap2, Arg2, Arhgap22, Arhgap33, Arhgap8, Arhgef17, Arid1a, Arid3b, Arpin, Arrb1, Asb13, Ash1l, Aspg, Aste1, Atf1,
Atf6b, Atp1b3, Atp6v0e2, Atraid, AU040320, Auts2, B020011L13Rik, B3gat1, B4galnt3, B4galnt4, B4gat1, Bambi, Bbs4, Bbs5, BC017158, Bcl9, Bend5, Bet1l, Bgn, Brd3os, Brf2, Brsk1, Bsdc1, Btbd2, Cabin1,
Cacfd1, Cacna2d1, Cacna2d2, Cacng4, Calm1, Camk2n2, Camsap1, Camsap2, Casp2, Cbfa2t3, Cbr3, Cbx2, Cbx4, Ccdc106, Ccdc24, Ccdc8, Cd200, Cdk20, Cdpf1, Cep89, Cers4, Chd4, Chdh, Chrna7, Chst10,
Chst14, Cirbp, Clba1, Clock, Clstn1, Cmas, Cmip, Cmtm8, Cmtr2, Cnnm3, Cnnm4, Cnot4, Coa5, Comt, Cops7b, Coq4, Cox11, Cplx1, Cpne3, Cpz, Cracr2a, Creb3l4, Crim1, Crlf2, Crtc1,
Ctxn1, Cul7, Cxxc4, Cyp27a1, Czib, Dalrd3, Dbn1, Dcakd, Dclk2, Dcp1b, Dcun1d1, Ddo, Det1, Dgcr2, Dhfr, Dhx58, Dido1, Dis3l, Dlg3, Dlgap4, Dnaaf5, Dnajb5, Dnal4, Dnali1, Dock5,
Dok1, Dpf2, Drc3, Dvl2, Dzip1, Ebi3, Eeig1, Ehbp1l1, Ehmt2, Elac1, Endov, Epb41l1, Ephx2, Erbb2, Erbb4, Erlin2, Ermap, Ermard, Ermardl2, Esrp2, Faah, Fam117a, Fam120c, Fam168a, Fam171a1,
Fam174b, Fam181b, Fam186b, Fam221b, Fam53b, Fbh1, Fbxl20, Fcsk, Fgf15, Fgf3, Fgfbp3, Fgfrl1, Fggy, Fhip1a, Fhod3, Fibp, Fjx1, Fkbp8, Fn3krp, Fnbp1, Fndc3a, Folh1, Foxp4, Frat1, Frs3,
Fxyd7, Fzd2, Gabra2, Garem2, Gas6, Gcnt3, Gdpgp1, Gfer, Gh, Ghdc, Gid8, Gkap1, Gmpr2, Gng4, Gng7, Gnptg, Gpc1, Gpr137b, Gpr62, Gprc5b, Grid1, Grik3, Grina, Grtp1, Gse1,
Gspt2, H6pd, Hacd4, Hcn2, Hexim2, Hid1, Hirip3, Hmgn3, Hnrnpf, Hoxa1, Hrh3, Hs3st6, Hvcn1, Hyal1, Idi1, Iffo1, Ifit2, Ift140, Ift70a1, Ift70a2, Ift70b, Iglon5, Il11ra1, Il11ra2, Il17re,
Impdh1, Inca1, Ing4, Inpp5j, Ints10, Iqck, Iqsec1, Irx1, Irx4, Irx6, Itfg2, Itgb1, Itm2b, Ivd, Jade2, Jakmip1, Jazf1, Jph3, Jund, Kat14, Kazn, Kbtbd2, Kcnk1, Kcnk2, Kcnq2,
Kctd2, Kdm2b, Kdm8, Kif22, Klf4, Klhdc9, Klhl22, Kpnb1, L3mbtl1, Ldb1, Lgi4, Lmbr1, Lpxn, Lrp5, Lrrc47, Lrrc4c, Lrrc51, Ltbp4, Lzts3, Macroh2a2, Maged2, Manbal, Maneal, Map3k1, Marchf9,
Mblac2, Mbtps1, Mcm2, Mcm5, Meak7, Med29, Megf8, Metap1, Mettl16, Mettl25b, Mex3d, Mical1, Micu3, Mief2, Mks1, Mmd2, Morn4, Mpp3, Mpv17l, Mrpl10, Mrpl14, Mrpl49, Msantd3, Msi2, Msmo1,
Mthfsd, Mxd4, Naa10, Nacad, Ncs1, Neil1, Nek8, Nek9, Neo1, Nfatc1, Nfia, Nfyc, Nhlrc4, Nicn1, Ninl, Nipsnap1, Nlrx1, Nol4l, Nova1, Nova2, Npas4, Nptxr, Nr2f1, Nr2f6, Nsd1,
Nsd2, Nsun5, Nudcd3, Nudt12, Numa1, Nutm2, Obsl1, Ogfod3, Olfm1, Onecut2, Orai3, Osr1, Pafah1b1, Pak1, Parp3, Pbx1, Pbx3, Pcsk1n, Pcyt2, Pde10a, Pde4c, Pde6b, Pde9a, Pdgfa, Pdik1l,
Peg12, Pgap3, Phf12, Pik3ip1, Pip4k2b, Pkdcc, Pld5, Plec, Plekha6, Plekha7, Plpp2, Plppr3, Plxnb2, Poc5, Podxl, Pofut1, Poll, Polr2c, Polr2e, Polr2g, Polr2j, Pou3f3, Pparg, Ppp1r26, Prdm6,
Prdx6, Prdx6b, Prmt7, Prpf6, Prr12, Prr3, Prr5, Prrt1, Prrt3, Prss12, Ptch1, Ptgis, Ptpn18, Pxmp4, Pxylp1, Pygb, Pygo2, Pyroxd2, Qsox2, Rab11fip4, Rab20, Rab36, Rab5if, Rad54l, Rai1,
Rap1gap, Rasa3, Rasa4, Rbm43, Rbm4b, Rcor3, Repin1, Rfxap, Rgs17, Ribc1, Rims1, Rnd2, Rpa2, Rpap1, Rprd2, Rxra, Sall2, Sarm1, Satb1, Scamp4, Scrn2, Scrt1, Scyl3, Selenbp1, Selenbp2,
Selenom, Sema4d, Septin9, Sh2b1, Sh3bp1, Sh3bp4, Shank2, Shank3, Shf, Shroom2, Sidt2, Sipa1l3, Sirt3, Six5, Skida1, Slc25a38, Slc25a53, Slc27a1, Slc29a4, Slc30a3, Slc35b2, Slc35e3, Slc35h1, Slc41a3, Slc43a2,
Slc46a1, Slc6a8, Slf2, Smagp, Smg7, Smim10l2a, Smyd5, Snap47, Snx30, Sox1, Sox13, Spata31, Spout1, Sppl3, Srcin1, St6galnac6, Ston1, Stum, Stx17, Sufu, Suox, Susd6, Swsap1, Syne4, Syt2,
Tab1, Tafa5, Tapbpl, Tarbp2, Tars2, Tbc1d13, Tbcd, Tbl1xr1, Tceanc, Tcf3, Tcta, Tctn1, Tctn2, Tes3-ps, Tex101, Tex22, Tfap4, Tfcp2, Tgif2, Thra, Thyn1, Tirap, Tjap1, Tk2, Tkfc,
Tlcd3b, Tle2, Tmed4, Tmem101, Tmem132c, Tmem185a, Tmem231, Tmem25, Tmem253, Tmem268, Tmem42, Tmem63b, Tmem80, Tmem8b, Tmem9, Tmem94, Tmprss2, Tmub2, Tnfsf13, Tnrc18, Tns3, Tox2, Tram1l1, Trappc8, Trhde,
Trim24, Trim65, Trim68, Trmt61a, Trp53, Tspoap1, Tssk6, Ttc12, Ttc36, Ttc8, Ttll1, Ttll12, Ttyh2, Tysnd1, Ubap1, Ube2e3, Ube2i, Ube2j2, Ubp1, Ubtf, Unc119b, Unk, Unkl, Urod, Usf2,
Ush1g, Usp11, Usp19, Usp20, Usp22, Usp30, Usp51, Vac14, Vamp2, Vangl2, Vma22, Vmac, Vps11, Vps26b, Vps39, Vps72, Wdr37, Wdr5b, Wdr6, Wfs1, Wnt7a, Wrnip1, Xkr8, Xpc, Xylt2,
Yes1, Yipf6, Zbtb14, Zbtb18, Zbtb3, Zc3h4, Zcchc3, Zfp141, Zfp142, Zfp174, Zfp212, Zfp213, Zfp263, Zfp319, Zfp362, Zfp385c, Zfp386, Zfp444, Zfp446, Zfp503, Zfp512b, Zfp516, Zfp532, Zfp606, Zfp64,
Zfp646, Zfp661, Zfp687, Zfp719, Zfp740, Zfp764, Zfp764l1, Zfp78, Zfp827, Zfp839, Zfp853, Zfp865, Zfta, Zfy1, Zfy2, Zik1, Zkscan17, Zkscan2, Zmat1, Znhit3, Zscan2, Zscan25, Zscan26, Zswim1, Zswim5,
Zxdc

Transcription factor: Patz1 (POZ (BTB) and AT hook containing zinc finger 1)
